Organism: Homo sapiens
Source: MSigDB 2026.2.Hs, GO biological process

Members (7):
MIR143, MIR140, MIR199B, DNMT1, SOD2, MYOCD, MIR145

Set: GOBP_REGULATION_OF_PHENOTYPIC_SWITCHING
regulation of phenotypic switching
Exact source: GO:1900239
